Organism: Homo sapiens
Source: MSigDB 2026.2.Hs, GO biological process

Members (51):
- PTCH1 (patched 1)
- TBX3 (T-box transcription factor 3)
- OOEP (oocyte expressed protein)
- TDRKH (tudor and KH domain containing)
- RIPPLY1 (ripply transcriptional repressor 1)
- HOXD8 (homeobox D8)
- DOP1B (DOP1 leucine zipper like protein B)
- ERBB4 (erb-b2 receptor tyrosine kinase 4)
- NRP1 (neuropilin 1)
- LHX1 (LIM homeobox 1)
- TASOR (transcription activation suppressor)
- SMAD2 (SMAD family member 2)
- STIL (STIL centriolar assembly protein)
- MEIS3P1 (Meis homeobox 3 pseudogene 1)
- CDX4 (caudal type homeobox 4)
- WT1 (WT1 transcription factor)
- CDX1 (caudal type homeobox 1)
- WNT1 (Wnt family member 1)
- FGFR2 (fibroblast growth factor receptor 2)
- WNT7A (Wnt family member 7A)
- MESP2 (mesoderm posterior bHLH transcription factor 2)
- WNT5A (Wnt family member 5A)
- MEIS2 (Meis homeobox 2)
- NEUROG1 (neurogenin 1)
- CRIPTO (cripto, EGF-CFC family member)
- ZIC3 (Zic family zinc finger 3)
- TDRD6 (tudor domain containing 6)
- CHRD (chordin)
- MEIS3 (Meis homeobox 3)
- SMAD5 (SMAD family member 5)
- TDRD1 (tudor domain containing 1)
- NRP2 (neuropilin 2)
- SHH (sonic hedgehog signaling molecule)
- RIPPLY3 (ripply transcriptional repressor 3)
- SMAD6 (SMAD family member 6)
- CXXC4 (CXXC finger protein 4)
- MESP1 (mesoderm posterior bHLH transcription factor 1)
- SMAD1 (SMAD family member 1)
- MEIS1 (Meis homeobox 1)
- DCANP1 (dendritic cell associated nuclear protein 1)
- TBXT (T-box transcription factor T)
- SEMA3F (semaphorin 3F)
- TDRD5 (tudor domain containing 5)
- PLD6 (phospholipase D family member 6)
- FZD5 (frizzled class receptor 5)
- TIFAB (TIFA inhibitor)
- RIPPLY2 (ripply transcriptional repressor 2)
- CDX2 (caudal type homeobox 2)
- TDRD7 (tudor domain containing 7)
- COBL (cordon-bleu WH2 repeat protein)
- BASP1 (brain abundant membrane attached signal protein 1)

Gene set: GOBP_EMBRYONIC_PATTERN_SPECIFICATION
embryonic pattern specification
Exact source: GO:0009880
